Organism: Mus musculus
Source: miEAA, GO Annotations indirect mature

microRNAs (30):
- mmu-miR-122-5p
- mmu-miR-669c-3p
- mmu-miR-26b-5p
- mmu-miR-466l-5p
- mmu-miR-3085-3p
- mmu-miR-17-5p
- mmu-miR-5101
- mmu-miR-466k
- mmu-miR-129-2-3p
- mmu-miR-340-5p
- mmu-miR-1896
- mmu-miR-467f
- mmu-miR-24-3p
- mmu-miR-30e-5p
- mmu-miR-296-5p
- mmu-miR-5133
- mmu-miR-466f-3p
- mmu-miR-26a-5p
- mmu-miR-3470a
- mmu-miR-466d-5p
- mmu-miR-488-5p
- mmu-miR-3110-3p
- mmu-miR-149-5p
- mmu-miR-466i-5p
- mmu-miR-466q
- mmu-miR-28b
- mmu-miR-509-5p
- mmu-miR-28c
- mmu-miR-3064-5p
- mmu-miR-129-1-3p

microRNA set: L-arginine import across plasma membrane (GO:0097638)
